Transcription factor: BHLHE22 (basic helix-loop-helix family member e22)
Species: Homo sapiens
Database: ChEA3 tissue library, colon
Content: genes co-expressed with the factor in samples of this tissue

Co-expressed genes (300):
CTSK CYP7B1 MEOX1 SELP TSPAN11 CCN4 SERPING1 CPXM1 CD40 C1R APLNR PDGFRB IGHV3-15 FKBP11 IGLV3-21 IGKV3D-20 THY1 GGT5 TOR3A CXCL10 ENTPD1 CXCL6 IGKV3-11 IGLV1-44 IGHV3-30
COL23A1 IGHV3-11 IGHV3-23 OLFM1 ACKR1 CCL2 IGKV3-20 HSPA12B ICAM1 CXCL13 IGHV1-46 EXOC3L2 IGLV1-40 MEI1 DERL3 MSC IL15RA IL3RA FMOD CCL11 RAMP2 IGKV2D-29 MAGEH1 IGHV5-51 PTGDS
MZB1 IGLV3-1 RBP5 FOXP3 ZBP1 SERPINF1 LUM P2RY6 CD200 IGKV4-1 CTLA4 IGHV3-7 CSF3 IGLV6-57 ANGPTL2 IGHV3-74 TNFRSF4 RTN1 IGLV3-25 CEBPB SELE C1QTNF1 MEF2D IGHG2 IGHV3-21
CCL4 CAVIN3 IGHV4-34 SLAMF8 VCAM1 IFFO1 IGLV1-47 CXCL1 IGHV1-24 MAP3K8 TXNDC11 ROBO1 FCER1G IGKV2-24 P2RY10 MUC1 PML SAMSN1 GPC6 C2 CXCL16 PCDH17 IGHGP IGKV1-5 POU2AF1
IFITM1 TMEM273 HIC1 C1S PSMB9 IGHV3-43 CFI PMP22 PTP4A3 NNMT COL15A1 PTGES CXCR3 CHI3L1 SRPRA IGHV3-49 CYYR1 IGLV2-8 LAG3 CYTIP VWA1 BACC1 CTSC TCIRG1 PTPN7
PLSCR1 IGLV3-9 IGHV6-1 CCL19 SLAMF7 RABAC1 CSF1 PIM2 IGKV1-27 IGHV3-48 IGLV8-61 KCNA3 IGHV3-13 S1PR3 JAK2 ABI3 HAPLN3 CLEC1A BCL3 IGKV3D-15 BTG2 SYVN1 C1QC PI15 POMC
TMEM131L CXCL3 IGKV3-7 SELENOM MFAP4 FGF7 CD82 CLIC2 IGLV4-69 PTGS1 IGHV3-73 PTGFR HAVCR2 HNRNPA3P1 IGKV1-39 CRELD2 SPARCL1 PRR16 HGF TXNDC15 IGKV1-17 SSR4 CYGB SRD5A3 TM9SF1
LTA PLTP FOXS1 CD38 CTB-50L17.14 IGHV3-33 C1QTNF5 BLNK TPSAB1 TMEM26 ISG20 AIF1 DHH LRG1 ARID5A MMP3 KLHDC7B XBP1 TRAV38-2DV8 SBNO2 CCL14 CD79A EDNRA IGHV4-39 IGLV3-19
EGFL6 UBE2L6 TNFRSF6B SPCS3 IGHV3-53 ADPRH C3AR1 GPX7 ANKRD35 IGHG1 TRAF1 PLPP3 TPST2 DNAJB9 CLEC3B JAM2 CHST2 CCDC102B ENPP2 GLRX XXBAC-BPG246D15.9 IGKV6D-21 SELENOS IGKV1D-39 MMP19
SEPTIN4 SIL1 IGLV1-36 PLPP5 IGHG3 IGHV4-61 TYROBP SOD3 EBI3 PRDX4 CAPZB IGLV3-10 MADCAM1 IFIH1 PTGER2 IGHV3-66 BATF2 IL1R1 BATF RRAS SSR3 SEC11C IGHG4 SLAMF1 CXCL5
IGLV2-23 IGKV3-15 DCN FAIM2 VAMP5 RASL12 SOCS3 ETV7 RXRG IGKV3D-7 C1QA PDZK1IP1 RSPO3 SMAP2 IGKV2D-28 ADGRL2 IGHV4-28 TNFRSF13C RP11-61L23.2 IFITM3 PNMA8B IGLV7-43 ELMO1 XDH CXCL2
KRTCAP2 CIMAP1B IRF4 GBP1 KCNK17 CRIP2 MS4A4A CHI3L2 RNF122 HTRA3 CD209 IL2RA TAPBPL PLVAP CTSO DTHD1 PHF11 AC103563.4 LAX1 TRBV3-1 DOC2B LAMC3 IGHV1-18 AEBP1 IGHV3-72
